Organism: Rattus norvegicus
Source: Rat Genome Database Pathway Ontology annotations
Evidence codes: ISO sequence orthology

Genes annotated directly: ISO from SMPDB (4):
Ace, Agt, Agtr1a, Ren

Pathway: captopril pharmacodynamics pathway
The pathway of captopril-target interaction and of the biochemical or physiological responses to drug. The drug is an ACE inhibitor used for the treatment of hypertension and also for other cardiovascular and kidney diseases. Genetic variations can cause differences in the response of the organism to the drug.
Identifier: PW:0002127
Parent terms: is a ACE inhibitor pharmacodynamics pathway; is a captopril drug pathway
